Organism: Homo sapiens
Source: Enrichr library Rummagene kinases
Set type: gene sets mined from supplementary tables of open-access papers
Resource: https://rummagene.com/

Genes (108):
ANGPT4, APOL1, SDK1, FAM111A, COL7A1, GPC1, RNPEP, STON2, BMI1, TBC1D1, GRB14, PFKL, ANO4, PCMTD2, GADD45A, ENC1, TRIM63, LGI4, RPA2, SLC7A2, TCF4, AVPR1A, MX1, LEP, MTUS1,
ZRANB2, AKR1B1, CD1D, CLEC3B, SCRN2, CD38, CRISPLD2, HAPLN1, AR, KLHL31, ZNF423, ACVR2A, ZNF704, PLXDC2, GNG11, GPM6B, ZDHHC20, GLIS1, EEF1A2, IL17RE, CD302, LRFN4, B4GALT6, C7, EPHX2,
SNRPE, PSPH, NCKAP5, IL33R, MICALL1, HIGD1A, SIPA1L1, IL6, SFRP2, PABPN1, DAB1, EPHB3, TMEM168, DUSP2, ENPP5, WDR41, LRRC4C, ANK3, SCUBE3, TAFA2, BCL2L1, APOB, IGF2BP1, H1-3, COL12A1,
FAM171A2, MX2, TSPO, ACTG2, MALT1, RC3H1, APOL2, F3, TCF21, CYP7B1, GPRC5C, KAZALD1, AKAP9, LIN7A, ISM1, FRAS1, NHLH1, RGS20, EFS, TERF1, CEP290, TPM2, ASGR1, COMMD3-BMI1, TRIOBP,
ACAN, NTN4, DYNC1I1, IER3IP1, SMPDL3A, CYP19A1, ETS2, KIT

Gene set: PMC6308911-mmc1.xlsx-ChEA IR IGH NGH-Unnamed 12 INSR
Study: PMC6308911
